# bacterial nucleoid

Organism: Pseudomonas aeruginosa PAO1
Source: Gene Ontology annotations
Aspect: cellular component
Evidence codes: IBA biological aspect of ancestor; IEA electronic annotation

The region of a bacterial cell to which the DNA is confined.

Genes annotated directly (1):
- PA1533 (nucleoid-associated protein): located in, IEA

Genes annotated directly: is active in, IBA (5):
recQ, PA3849, PA3263, recO, recN

Further genes annotated to more specific terms (5):
- hupB (DNA-binding protein HU)
- himA (integration host factor subunit alpha)
- himD (integration host factor subunit beta)
- PA5348 (DNA-binding protein)
- PA3940 (DNA binding protein)

Identifier: GO:0043590
Parent terms: is a nucleoid; is a intracellular membraneless organelle
Child terms with annotated genes: IHF-DNA complex (2); HU-DNA complex (3)
